# Tnfrsf10b

Organism: Mus musculus
Source: miEAA, miRTarBase mature

microRNAs (27):
- mmu-miR-362-3p
- mmu-miR-669i
- mmu-miR-669j
- mmu-miR-1195
- mmu-miR-339-5p
- mmu-miR-706
- mmu-miR-187-3p
- mmu-miR-298-5p
- mmu-miR-1199-5p
- mmu-miR-125a-3p
- mmu-miR-3076-5p
- mmu-miR-338-5p
- mmu-miR-448-3p
- mmu-miR-292a-5p
- mmu-miR-329-3p
- mmu-miR-10b-5p
- mmu-miR-290a-5p
- mmu-miR-709
- mmu-miR-546
- mmu-miR-1251-5p
- mmu-miR-363-5p
- mmu-miR-3089-5p
- mmu-miR-22-3p
- mmu-miR-3109-3p
- mmu-miR-10a-5p
- mmu-miR-1946a
- mmu-miR-1946b
